GO term: Wnt receptor catabolic process
Species: Gallus gallus
Database: Gene Ontology annotations
Description: The chemical reactions and pathways resulting in the breakdown of a Wnt receptor. Internalized Wnt receptors can be recycled to the plasma membrane or sorted to lysosomes for protein degradation.
Identifier: GO:0038018
Synonyms: negative regulation of Wnt receptor signaling pathway by Wnt receptor degradation; Wnt receptor breakdown; Wnt receptor catabolism
Parent terms: is a receptor catabolic process; part of negative regulation of Wnt signaling pathway
Aspect: biological process
Evidence codes: IBA biological aspect of ancestor; IEA electronic annotation

Genes annotated directly (3):
- RNF215 (ring finger protein 215): involved in, IBA
- RNF43 (ring finger protein 43): involved in, IBA; IEA
- ZNRF3 (zinc and ring finger 3): involved in, IBA; IEA
